Organism: Homo sapiens
Source: DisGeNET, all sources
Class: Finding

Score 0.1 to 0.3 (10):
- AR (androgen receptor)
- MYRF (myelin regulatory factor)
- CYP11A1 (cytochrome P450 family 11 subfamily A member 1)
- GATA3 (GATA binding protein 3)
- WNT7A (Wnt family member 7A)
- TP63 (tumor protein p63)
- RBM8A (RNA binding motif protein 8A)
- WNT4 (Wnt family member 4)
- ARID1B (AT-rich interaction domain 1B)
- TOE1 (target of EGR1, exonuclease)

Disease: Uterus absent (finding)
UMLS: C0425913
